Disease: caudal regression syndrome
Species: Drosophila melanogaster
Database: Alliance of Genome Resources disease annotations
Description: A physical disorder that is characterized by impairment of the development of the lower half of the body.
Identifier: DOID:0080700
Synonyms: agenesis of sacrum; caudal dysgenesis syndrome; caudal dysplasia sequence; caudal regression sequence; Hypoplasia of sacrum; Lumbosacral agenesis
Parent terms: is a physical disorder; is a meningocele; is a Multiple Abnormalities
Evidence codes: IEA electronic annotation

Associated genes (2):
- CG4820 (uncharacterized protein): implicated via orthology, IEA based on Zbtb16 (Rno)
- Vang (Van Gogh): implicated via orthology, IEA based on VANGL1 (Hsa)
